Organism: Macaca mulatta
Source: Gene Ontology annotations
Aspect: biological process
Evidence codes: IBA biological aspect of ancestor; IEA electronic annotation

Genes annotated directly (3):
- BSCL2: involved in, IBA; IEA
- LDAH: involved in, IBA
- PNPLA2 (patatin like phospholipase domain containing 2): involved in, IBA; IEA

Genes annotated directly: involved in, IEA (8):
AUP1 CIDEC FITM1 FITM2 PLIN5 PNPLA3 PPIA TSPO2

Further genes annotated to more specific terms (16):
- CDS1 (CDP-diacylglycerol synthase 1)
- CDS2 (CDP-diacylglycerol synthase 2)
- CIDEA (cell death inducing DFFA like effector a)
- CIDEB (cell death inducing DFFA like effector b)
- DAB2IP (DAB2 interacting protein)
- LDAF1
- LOC712661 (perilipin-2)
- LOC718510
- MOSPD2 (motile sperm domain containing 2)
- PLIN3 (perilipin 3)
- PRKAA1 (protein kinase AMP-activated catalytic subunit alpha 1)
- PRKAA2 (protein kinase AMP-activated catalytic subunit alpha 2)
- RAB40C (RAB40C, member RAS oncogene family)
- SMIM22 (small integral membrane protein 22)
- SQLE (squalene epoxidase)
- ZFYVE1 (zinc finger FYVE-type containing 1)

GO term: lipid droplet organization
A process that is carried out at the cellular level which results in the assembly, arrangement of constituent parts, or disassembly of a lipid particle.
Identifier: GO:0034389
Synonyms: adiposome organization; lipid body organization; lipid particle organisation; lipid particle organization
Parent terms: is a organelle organization
Child terms with annotated genes: lipid droplet formation (14); lipid droplet fusion (4); lipid droplet disassembly (5)
